thy1
Homo sapiens, Harmonizome dataset GeneRIF Biological Term Annotations

Thy-1 cell surface antigen.  (NCBI Entrez Gene Database, 7070)

Set type: biological term
Association: gene-biological term associations from literature-supported statements describing functions of genes
Measurement: association by literature curation

Genes (20):
- SST (somatostatin)
- ITGAV (integrin subunit alpha V)
- LIPF (lipase F, gastric type)
- SNCA (synuclein alpha)
- SNAP25 (synaptosome associated protein 25)
- CYP3A4 (cytochrome P450 family 3 subfamily A member 4)
- THY1 (Thy-1 cell surface antigen)
- SERPINH1 (serpin family H member 1)
- SHBG (sex hormone binding globulin)
- INHBA (inhibin subunit beta A)
- MMP9 (matrix metallopeptidase 9)
- GPX3 (glutathione peroxidase 3)
- CYP2E1 (cytochrome P450 family 2 subfamily E member 1)
- KLF4 (KLF transcription factor 4)
- HNF4A (hepatocyte nuclear factor 4 alpha)
- CHGA (chromogranin A)
- ZAN (zonadhesin)
- ADGRE5 (adhesion G protein-coupled receptor E5)
- CTNNB1 (catenin beta 1)
- ITGAM (integrin subunit alpha M)
